Organism: Homo sapiens
Source: DrugCentral

Targets (12):
- HTR7 (5-hydroxytryptamine receptor 7): antagonist; pKi 6; gpcr
- HTR1F (5-hydroxytryptamine receptor 1F): pKi 7.59; gpcr
- HTR3A (5-hydroxytryptamine receptor 3A): pIC50 8.03; ion channel
- HTR6 (5-hydroxytryptamine receptor 6): antagonist; pKi 5.6; gpcr
- HTR1A (5-hydroxytryptamine receptor 1A): pKi 6.64; gpcr
- HTR2C (5-hydroxytryptamine receptor 2C): pIC50 8.14; gpcr
- HTR5A (5-hydroxytryptamine receptor 5A): pIC50 6.3; gpcr
- HTR1D (5-hydroxytryptamine receptor 1D): agonist; mechanism of action; pKi 8.92; gpcr
- HTR1B (5-hydroxytryptamine receptor 1B): agonist; mechanism of action; pKi 8.26; gpcr
- HTR2A (5-hydroxytryptamine receptor 2A): pKi 6.42; gpcr
- SLC47A1 (solute carrier family 47 member 1): pIC50 5.17; transporter
- HTR1E (5-hydroxytryptamine receptor 1E): pIC50 5.26; gpcr

Compound: sumatriptan
